Organism: Homo sapiens
Source: Harmonizome dataset HMDB Metabolites of Enzymes
Set type: metabolite
Association: protein-metabolite associations by manual literature curation
Measurement: association by literature curation

Genes (34):
APOA1, APOA4, APOA5, APOB, APOC3, APOE, CD36, CEL, CES1, CETP, CPT1A, CPT1B, CPT2, DGAT1, DGAT2, LIPA, LIPC, LIPE, LIPF, LIPG, LPL, MGLL, MOGAT1, MOGAT2, MOGAT3,
MTTP, P4HB, PLB1, PNLIP, PNLIPRP1, PNLIPRP2, PNPLA3, PNPLA4, SLC27A1

Set: TG(22:2(13Z,16Z)/22:1(13Z)/22:6(4Z,7Z,10Z,13Z,16Z,19Z))
Link: http://www.hmdb.ca/metabolites/HMDB54479
